Organism: Homo sapiens
Source: Harmonizome dataset GAD Gene-Disease Associations
Set type: disease
Association: gene-disease associations curated from genetic association studies
Measurement: genetic association by data aggregation from genome-wide association and other genetic association studies

Genes (14):
- BAK1 (BCL2 antagonist/killer 1)
- COMT (catechol-O-methyltransferase)
- CYP19A1 (cytochrome P450 family 19 subfamily A member 1)
- CYP1A1 (cytochrome P450 family 1 subfamily A member 1)
- CYP1A2 (cytochrome P450 family 1 subfamily A member 2)
- CYP1B1 (cytochrome P450 family 1 subfamily B member 1)
- ESR1 (estrogen receptor 1)
- ESR2 (estrogen receptor 2)
- HSD17B1 (hydroxysteroid 17-beta dehydrogenase 1)
- HSD17B4 (hydroxysteroid 17-beta dehydrogenase 4)
- KITLG (KIT ligand)
- SPRY4 (sprouty RTK signaling antagonist 4)
- SULT1A1 (sulfotransferase family 1A member 1)
- SULT1E1 (sulfotransferase family 1E member 1)

Gene set: testicular germ cell tumor
